T helper (Th) cell cell, Undefined, Hepatocellular Carcinoma
Homo sapiens, CellMarker 2.0

Papers: Analysis and Validation of Human Targets and Treatments Using a Hepatocellular Carcinoma-Immune Humanized Mouse Model. Hepatology (Baltimore, Md.) 2021 (PMID 33738839)
Tissue: Undefined
Condition: Hepatocellular Carcinoma

Marker genes (1):
- hCD4: experiment (PMID 33738839)
